# mRNA export from nucleus

Organism: Xenopus laevis
Source: Gene Ontology annotations
Aspect: biological process
Evidence codes: IEA electronic annotation; ISS sequence or structural similarity

The directed movement of mRNA from the nucleus to the cytoplasm.

Genes annotated directly (6):
- fmr1.S (fragile X messenger ribonucleoprotein 1 S homeolog): acts upstream of or within, ISS
- fyttd1.S (forty-two-three domain containing 1 S homeolog): acts upstream of or within, IEA; ISS
- eif4e1b.S (eukaryotic translation initiation factor 4E family member 1B S homeolog): acts upstream of or within, ISS
- ncbp1.S (nuclear cap binding protein subunit 1 S homeolog): acts upstream of or within, IEA; ISS
- ncbp1.L (nuclear cap binding protein subunit 1 L homeolog): acts upstream of or within, IEA; ISS
- fmr1.L (fragile X messenger ribonucleoprotein 1 L homeolog): acts upstream of or within, ISS

Genes annotated directly: acts upstream of or within, IEA (9):
- nup214.L (nucleoporin 214 L homeolog)
- thoc2.S (THO complex 2 S homeolog)
- thoc3.L (THO complex 3 L homeolog)
- eny2.S (enhancer of yellow 2 homolog S homeolog)
- nxf1.S (nuclear RNA export factor 1 S homeolog)
- sem1.S (SEM1 26S proteasome subunit S homeolog)
- nxf1.L (nuclear RNA export factor 1 L homeolog)
- thoc2.L (THO complex 2 L homeolog)
- eny2.L (enhancer of yellow 2 homolog L homeolog)

Further genes annotated to more specific terms (1):
tpr.S

Identifier: GO:0006406
Synonyms: mRNA export from cell nucleus; mRNA export out of nucleus; mRNA transport from nucleus to cytoplasm; mRNA-nucleus export
Parent terms: is a RNA export from nucleus; is a mRNA transport; part of gene expression
Child terms with annotated genes: mRNA export from nucleus in response to heat stress (1)
